Organism: Homo sapiens
Source: MSigDB 2026.2.Hs, GO biological process

Members (8):
- PTPRN (protein tyrosine phosphatase receptor type N)
- NR4A1 (nuclear receptor subfamily 4 group A member 1)
- ERRFI1 (ERBB receptor feedback inhibitor 1)
- CARTPT (CART prepropeptide)
- NR4A3 (nuclear receptor subfamily 4 group A member 3)
- NUPR1 (nuclear protein 1, transcriptional regulator)
- SGPP2 (sphingosine-1-phosphate phosphatase 2)
- NR1D1 (nuclear receptor subfamily 1 group D member 1)

Set: GOBP_REGULATION_OF_TYPE_B_PANCREATIC_CELL_PROLIFERATION
regulation of type B pancreatic cell proliferation
Exact source: GO:0061469
